# regulation of ergosterol biosynthetic process

Organism: Aspergillus nidulans FGSC A4
Source: Gene Ontology annotations
Aspect: biological process
Evidence codes: IEA electronic annotation

Any process that modulates the frequency, rate or extent of the chemical reactions and pathways resulting in the formation of ergosterol.

Genes annotated directly (1):
- hulA: involved in, IEA

Identifier: GO:0032443
Parent terms: is a regulation of sterol biosynthetic process; is a regulation of alcohol biosynthetic process
Regulates: regulates ergosterol biosynthetic process
